Gingivitis
Homo sapiens, Enrichr library Jensen DISEASES

Set type: genes associated with a disease
Resource: http://diseases.jensenlab.org/

Genes (13):
IL6, GPI, MS4A1, SMARCA4, TNF, CCAR1, DEDD, SMARCA2, IL1A, UTP3, CXCL8, IL1B, MMP8
